Organism: Rattus norvegicus
Source: miEAA, miRWalk GO mature

microRNAs (5):
rno-miR-1-3p, rno-miR-15b-5p, rno-miR-16-5p, rno-miR-221-3p, rno-miR-222-3p

microRNA set: GO0019903 protein phosphatase binding
